Organism: Mus musculus
Source: Gene Ontology annotations
Aspect: biological process
Evidence codes: IBA biological aspect of ancestor; IEA electronic annotation; ISO sequence orthology; ISS sequence or structural similarity

Genes annotated directly (2):
- Xpa (xeroderma pigmentosum, complementation group A): involved in, IBA
- Ercc4 (excision repair cross-complementing rodent repair deficiency, complementation group 4): involved in, ISS; IBA; IEA; ISO

GO term: nucleotide-excision repair involved in interstrand cross-link repair
Any nucleotide-excision repair that is involved in interstrand cross-link repair.
Identifier: GO:1901255
Synonyms: NER involved in ICL repair; NER involved in interstrand cross-link repair; nucleotide-excision repair involved in ICL repair
Parent terms: is a nucleotide-excision repair; part of interstrand cross-link repair
